abnormal oropharynx
Xenopus tropicalis, Xenbase phenotype annotations

Abnormality of oropharynx.

Identifier: XPO:0100875
Synonyms: abnormality of oropharynx

Genes whose perturbation gives this phenotype (1):
- acbd6 (acyl-CoA binding domain containing 6): CRISPR PMID:37951597
